# regulation of triglyceride storage

Organism: Drosophila melanogaster
Source: Gene Ontology annotations
Aspect: biological process
Evidence codes: IDA direct assay

Any process that modulates the rate, frequency or extent of sequestering of triglyceride. Triglyceride sequestration is the process of binding or confining any triester of glycerol such that it is separated from other components of a biological system.

Genes annotated directly (1):
- Indy (I'm not dead yet): involved in, IDA PMID:19470468

Further genes annotated to more specific terms (7):
Acsl Acsx4 adp bmm CG4830 Lsd-1 Lsd-2

Identifier: GO:0010889
Synonyms: regulation of sequestering of triacylglycerol; regulation of sequestering of triglyceride; regulation of triacylglycerol sequestration
Parent terms: is a regulation of lipid storage
Regulates: regulates triglyceride storage
Child terms with annotated genes: positive regulation of triglyceride storage (3); negative regulation of triglyceride storage (4)
